BL2285 (ZC3H13)
Homo sapiens, Harmonizome dataset NURSA Protein Complexes

Set type: protein complex
Association: protein-protein complex associations by identification of protein in complex recovered using IP-MS
Measurement: protein complex by immuno-precipitation followed by mass spectrometry

Genes (218):
RPL19, CHD8, YBX1, HSPA5, ZC3H14, SRPK1, RPL15, RPL10, LMNA, EXOSC4, HSP90AB1, ALYREF, H1-3, RPS3, EXOSC10, CCT5, DDX56, PRPF6, CNOT11, DKC1, HRNR, HNRNPM, HCFC1, RPL10A, SF3B3,
EIF2S1, DIDO1, SF3B2, RPL29, PRPF19, DDB1, MATR3, KIFC1, TOP2A, RPL7A, HSPA1L, NUP153, IARS1, DDX17, WAPL, SF3B1, DDX21, TUBA3E, SNRNP200, EXOSC6, CCAR2, FLYWCH2, HSP90AA1, XRCC6, RPL5,
TCOF1, PDXDC1, PSME3, RPS8, HSPD1, MDC1, PABPC1, RUVBL1, CBLL1, BLM, RBM15, TRIM28, MAGED2, RFC1, POLDIP3, TOP1, EIF2B4, GTF2I, RFC3, SPAG5, DDX5, DDX46, MYBBP1A, RBM25, HSPA1B,
RBM23, RPL13, EEF1A1, NFRKB, MTSS2, DCD, FLG2, WTAP, SEPTIN9, ILF2, DDX39A, PAXBP1, HNRNPU, SMARCA5, SART1, NES, PLIN3, ANLN, CLASP2, SNRNP40, DHX9, HSPA8, TUBA1B, RFC2, MKI67,
ZC3H18, RBM14, ARFGAP3, RFC5, TRIP13, RPL6, EPRS1, SRSF7, DDX19A, ACTC1, DLST, VIM, RPL11, NOP58, CCT7, HNRNPA2B1, HNRNPD, HNRNPA1, PUS1, RSL1D1, RPL3, RFC4, PCBP1, PARP1, HSPB1,
PHF8, GAPDH, SEPTIN2, PHF10, SORBS2, DHX36, RPL14, COIL, NUP160, RPLP0, RCN1, HNRNPK, PRPF40A, PCBP2, RPRD2, FBL, RPL17P39, KIF23, NUMA1, IQGAP1, PRPF8, RACGAP1, TBL3, PDCD10, BRIX1,
FNBP4, TUBB6, SFPQ, VIRMA, RPL21, PTBP1, NDRG1, RPL7, HP1BP3, DNM2, OSBPL3, PNO1, EWSR1, CNOT1, PPP1R10, TFPT, RPL18, SMARCB1, NAT10, OGDHL, RPL9, RPL23A, H1-1, ILF3, PUM1,
RPL8, DSP, NUCLEOLIN, RIF1, NPM1, MTHFD1, NOLC1, EEF1A2, POLR1C, RBM39, CLASP1, NOP56, ZC3H13, PUF60, RPL4, TUBB, DDX3Y, DLAT, DDX52, WRNIP1, RUVBL2, NOP2, TUBB4B, EIF4A3, ELOA,
RBMXL1, NHP2, SERPINB2, CBX8, TAF6, DOCK7, TAF10, CDC5L, SPTBN1, SLTM, GTF3C5, TARDBP, CCT4, HSPA6, ARHGEF2, RBMX, HNRNPR, TOP2B
